Relations of Homo sapiens PSME2 in MSigDB transcription factor motif sets, through Pathway Commons

PSME2 has its expression controlled by AR; ELF1; ETS1; ETS2; IRF1; TP53.